Gene set: Hydrogen Ion
Species: Homo sapiens
Database: Harmonizome dataset HMDB Metabolites of Enzymes
Link: http://www.hmdb.ca/metabolites/HMDB59597
Set type: metabolite
Association: protein-metabolite associations by manual literature curation
Measurement: association by literature curation

Genes (218):
CYB5R2, CYP11A1, MECR, GSR, GSTA4, MTHFD2L, GPD1L, HSD17B12, GSTA3, DIO1, CYP4F2, IDH3G, FMO5, PHGDH, GSTM2, MGST2, HIBADH, NNMT, MSMO1, ALDH1A3, MDH2, COQ3, HADH, IDH3B, DCXR,
ME2, KDSR, DHFR, GSTM1, ALDH18A1, ALDH1A2, FASN, CYP27B1, CYP4F8, TXNRD3, HSD17B8, CPOX, HSD3B1, IMPDH2, FECH, CYB5R1, PIR, SC5D, HSD17B2, SPR, GCSH, KMO, ALDH9A1, ALDH1A1, GSTO1,
PECR, FDXR, AOC3, XDH, HSD3B2, CYP7A1, FMO2, AKR1C3, BLVRB, GSTM3, NQO1, ALDH2, FMO1, CYP4F11, DIO3, SCD5, SQLE, IDH2, ADH1C, IMPDH1, ME3, CYP4A11, ADH6, CBR1, FAXDC2,
SOD3, HADHA, IDH1, HSD17B1, LDHB, CYB5R5, GSTA1, AASS, SOD1, PNP, ADH7, ALDH3A1, PYCR3, CRYL1, BDH1, ALDH1B1, GRHPR, AOX1, PGD, GSTA2, ALDH5A1, SCD, ME1, CYP2R1, MOCOS,
NOS2, PYCR2, ALDH3A2, GSTO2, FMO4, GLUD1, CYP27A1, GSTT2B, GSTT1, H6PD, FXN, OGDH, TM7SF2, CP, NOS1, MTHFS, SORD, HMGCR, GSTA5, ALDH7A1, PYCR1, ALDH3B1, AKR1C2, CYP17A1, GSTK1,
GAPDHS, ALDH1L1, OGDHL, QDPR, ADH1B, CYB5R3, CYP51A1, GMPR2, AKR1C4, ACADSB, TPO, TYR, DIO2, LDHAL6A, CYP4A22, DPYD, GSTM4, DHCR7, LDHAL6B, IDH3A, ADH5, GLUD2, AMT, DHDH, HSD11B1,
ADH1A, ALDH6A1, ACADS, ALDH3B2, AKR1B10, ALDH4A1, CYB5R4, AKR1A1, EHHADH, CYP7B1, NSDHL, FDFT1, ADH4, TXNRD2, CYP4F3, GSTP1, CYP24A1, AKR1D1, LDHA, MGST1, BLVRA, UGDH, FTH1, HSD17B4, GMPR,
GFUS, GPD1, COQ7, HSD3B7, MGST3, HSD17B3, TXNRD1, PRODH, GAPDH, G6PD, ALDH1L2, SDR16C5, FMO3, MTHFD1, AMD1, HSD17B6, MTHFR, LDHC, FTMT, SOD2, MDH1, MTHFD2, UQCRFS1, AKR1C1, LDHD,
AKR1B1, AMDHD1, CYP8B1, FTCD, CYP4F22, CAT, DLD, HSD17B10, AOC2, CBR3, DHFR2, BDH2, MPO, HSD17B7, GSTM5, NOS3, DHCR24, CYP21A2
